microRNA set: GO0007165 signal transduction
Species: Mus musculus
Database: miEAA, miRWalk GO mature

microRNAs (80):
- mmu-miR-145a-5p
- mmu-miR-15a-5p
- mmu-miR-142a-3p
- mmu-miR-362-5p
- mmu-miR-503-5p
- mmu-miR-141-3p
- mmu-miR-155-5p
- mmu-miR-455-3p
- mmu-miR-1a-3p
- mmu-miR-124-3p
- mmu-miR-150-5p
- mmu-miR-93-5p
- mmu-miR-301b-3p
- mmu-miR-425-5p
- mmu-miR-324-3p
- mmu-miR-297a-5p
- mmu-miR-31-5p
- mmu-miR-34b-5p
- mmu-miR-541-5p
- mmu-miR-146a-5p
- mmu-mir-29a
- mmu-miR-7b-5p
- mmu-miR-148a-3p
- mmu-miR-326-3p
- mmu-miR-26a-5p
- mmu-miR-30e-5p
- mmu-miR-212-3p
- mmu-miR-101a-3p
- mmu-miR-511-3p
- mmu-let-7e
- mmu-miR-27b-3p
- mmu-miR-483-5p
- mmu-miR-708-5p
- mmu-miR-149-5p
- mmu-miR-137-3p
- mmu-miR-106a-5p
- mmu-miR-194-5p
- mmu-miR-184-3p
- mmu-miR-122-5p
- mmu-miR-24-3p
- mmu-miR-16-5p
- mmu-miR-298-5p
- mmu-miR-494-3p
- mmu-miR-340-5p
- mmu-let-7e-5p
- mmu-miR-19b-3p
- mmu-miR-351-5p
- mmu-miR-125b-5p
- mmu-mir-483
- mmu-let-7d-5p
- mmu-miR-132-3p
- mmu-let-7b-5p
- mmu-miR-223-3p
- mmu-miR-9-5p
- mmu-miR-375-3p
- mmu-miR-181a-5p
- mmu-miR-181b-5p
- mmu-miR-96-5p
- mmu-miR-709
- mmu-miR-758-3p
- mmu-miR-135b-5p
- mmu-mir-132
- mmu-miR-466h-5p
- mmu-miR-210-3p
- mmu-miR-126a-3p
- mmu-miR-27a-3p
- mmu-miR-17-5p
- mmu-miR-128-3p
- mmu-miR-451a
- mmu-miR-196a-5p
- mmu-miR-30a-5p
- mmu-miR-324-5p
- mmu-miR-136-5p
- mmu-miR-103-3p
- mmu-miR-20a-5p
- mmu-miR-206-3p
- mmu-miR-190a-5p
- mmu-miR-134-5p
- mmu-miR-21a-5p
- mmu-miR-106b-5p
